Organism: Macaca mulatta
Source: Gene Ontology annotations
Aspect: biological process
Evidence codes: IBA biological aspect of ancestor; IEA electronic annotation; ISS sequence or structural similarity

Genes annotated directly (5):
- KCNA5 (potassium voltage-gated channel subfamily A member 5): involved in, IEA
- KCTD7 (potassium channel tetramerization domain containing 7): involved in, IBA; IEA
- SLC26A3 (solute carrier family 26 member 3): involved in, IEA
- KCTD15 (potassium channel tetramerization domain containing 15): involved in, IBA
- CFTR (CF transmembrane conductance regulator): involved in, IEA; ISS

GO term: membrane hyperpolarization
The process in which membrane potential increases with respect to its steady-state potential, usually from negative potential to a more negative potential. For example, during the repolarization phase of an action potential the membrane potential often becomes more negative or hyperpolarized before returning to the steady-state resting potential.
Identifier: GO:0060081
Parent terms: is a regulation of membrane potential
